TPMT (Homo sapiens): relations recorded in MSigDB transcription factor motif sets

TPMT has its expression controlled by DBP; FOXA1; MYOD1; REPIN1.